# BC006965

Organism: Mus musculus
Source: miEAA, NPInter mature

microRNAs (6):
mmu-miR-128-3p, mmu-miR-139-5p, mmu-miR-183-5p, mmu-miR-384-3p, mmu-miR-497a-5p, mmu-miR-6539
